Disease: Hyperhomocysteinemia
Species: Homo sapiens
Database: Comparative Toxicogenomics Database
Identifier: MESH:D020138

Marker or mechanism genes (12):
- PYCARD (PYD and CARD domain containing): PMID 22647887
- MTRR (5-methyltetrahydrofolate-homocysteine methyltransferase reductase): PMID 16575899, 17369066
- AGT (angiotensinogen): PMID 24386282
- GNMT (glycine N-methyltransferase): PMID 16317120
- PON1 (paraoxonase 1): PMID 17292331, 19028542
- CBS (cystathionine beta-synthase): PMID 17292331, 19028542, 19204075
- MTHFR (methylenetetrahydrofolate reductase): PMID 10459572, 15226090, 16317120, 16397167, 16411416
- CASP1 (caspase 1): PMID 22647887
- DES (desmin): PMID 20116427
- SLC46A1 (solute carrier family 46 member 1): PMID 19204075
- NPHS1 (NPHS1 adhesion molecule, nephrin): PMID 20116427
- TNF (tumor necrosis factor): PMID 12615666

Therapeutic target genes (1):
- MTHFR (methylenetetrahydrofolate reductase): PMID 10459572, 15226090, 16317120, 16397167, 16411416
